Organism: Mus musculus
Source: MSigDB 2026.2.Mm, GO molecular function

Members (434):
1810024B03Rik 4921509C19Rik Aak1 Aatk Abl1 Acvr1 Acvr1b Acvr1c Acvr2a Acvr2b Acvrl1 Akt1 Akt2 Akt3 Alpk1 Alpk2 Alpk3 Amhr2 Ankk1 Araf Atm Atr Aurka Aurkb Aurkc
Bckdk Bcr Blvra Bmp2k Bmpr1a Bmpr1b Bmpr2 Braf Brd2 Brd4 Brsk1 Brsk2 Bub1 Bub1b Camk1 Camk1d Camk1g Camk2a Camk2b Camk2d Camk2g Camk4 Camkk1 Camkk2 Camkv
Cask Ccnd3 Ccnh Ccnk Cdc42bpa Cdc42bpb Cdc42bpg Cdc7 Cdk1 Cdk10 Cdk11b Cdk12 Cdk13 Cdk14 Cdk15 Cdk16 Cdk17 Cdk18 Cdk19 Cdk2 Cdk20 Cdk4 Cdk5 Cdk6 Cdk7
Cdk8 Cdk9 Cdkl1 Cdkl2 Cdkl3 Cdkl4 Cdkl5 Chek1 Chek2 Chuk Ciita Cilk1 Cit Clk1 Clk2 Clk3 Clk4 Cpne3 Csnk1a1 Csnk1d Csnk1e Csnk1g1 Csnk1g2 Csnk1g3 Csnk2a1
Csnk2a2 Csnk2b Dapk1 Dapk2 Dapk3 Dbf4 Dcaf1 Dclk1 Dclk2 Dclk3 Dgkq Dipk1c Dmpk Dyrk1a Dyrk1b Dyrk2 Dyrk3 Dyrk4 Eef2k Eif2ak1 Eif2ak2 Eif2ak3 Eif2ak4 Ern1 Ern2
Fam20c Fastk Fjx1 Gak Gm4922 Gm5157 Gm5890 Gm6176 Gm6882 Gm7168 Gm7356 Gm7358 Grk1 Grk2 Grk3 Grk4 Grk5 Grk6 Gsk3a Gsk3b Haspin Hipk1 Hipk2 Hipk3 Hipk4
Hjv Htatip2 Hunk Ikbkb Ikbke Irak1 Irak3 Irak4 Itpka Kalrn Ksr1 Ksr2 Lats1 Lats2 Limk1 Limk2 Lmtk2 Lmtk3 Lrrk1 Lrrk2 Ly6g6e Mak Map2k1 Map2k2 Map2k7
Map3k1 Map3k10 Map3k11 Map3k12 Map3k13 Map3k14 Map3k15 Map3k19 Map3k2 Map3k20 Map3k21 Map3k3 Map3k4 Map3k5 Map3k6 Map3k7 Map3k8 Map3k9 Map4k1 Map4k2 Map4k3 Map4k4 Map4k5 Mapk1 Mapk10
Mapk11 Mapk12 Mapk13 Mapk14 Mapk15 Mapk3 Mapk4 Mapk6 Mapk7 Mapk8 Mapk9 Mapkap1 Mapkapk2 Mapkapk3 Mapkapk5 Mark1 Mark2 Mark3 Mark4 Mast1 Mast2 Mast3 Mast4 Mastl Melk
Mink1 Mknk1 Mknk2 Mlst8 Mok Mos Mtor Mylk Mylk2 Mylk3 Mylk4 Myo3a Myo3b Nek1 Nek10 Nek11 Nek2 Nek3 Nek4 Nek5 Nek6 Nek7 Nek8 Nek9 Nim1k
Nlk Nme1 Nme2 Nme7 Nrbp1 Nrbp2 Nrk Nuak1 Nuak2 Obscn Oxsr1 Pak1 Pak2 Pak3 Pak4 Pak5 Pak6 Pask Pbk Pck2 Pdik1l Pdk1 Pdk2 Pdk3 Pdk4
Pdpk1 Pgk1 Phkg1 Phkg2 Pik3ca Pik3cb Pik3cg Pik3r4 Pikfyve Pim1 Pim2 Pim3 Pink1 Pkm Pkmyt1 Pkn1 Pkn2 Pkn3 Plk1 Plk2 Plk3 Plk4 Pnck Prkaa1 Prkaa2
Prkab1 Prkab2 Prkaca Prkacb Prkag1 Prkag2 Prkag3 Prkca Prkcb Prkcd Prkce Prkcg Prkch Prkci Prkcq Prkcz Prkd1 Prkd2 Prkd3 Prkdc Prkg1 Prkg2 Prkx Prpf4b Pskh1
Ptk2b Raf1 Rictor Riok1 Riok2 Riok3 Ripk1 Ripk2 Ripk3 Ripk4 Rock1 Rock2 Rps6ka1 Rps6ka2 Rps6ka3 Rps6ka4 Rps6ka5 Rps6ka6 Rps6kb1 Rps6kb2 Rptor Rskr Sbk1 Sbk2 Sbk3
Sgk1 Sgk2 Sgk3 Sik1 Sik2 Sik3 Slk Smg1 Smok2a Smok2b Smok3a Smok3b Smok3c Snrk Sostdc1 Speg Srpk1 Srpk2 Srpk3 Stk10 Stk11 Stk16 Stk17b Stk24 Stk25
Stk26 Stk3 Stk31 Stk32a Stk32b Stk32c Stk33 Stk35 Stk36 Stk38 Stk38l Stk39 Stk4 Stk40 Stkld1 Strada Syk Taf1 Taok1 Taok2 Taok3 Tbk1 Tesk1 Tesk2 Tgfbr1
Tgfbr2 Tgfbr3 Tgfbr3l Tlk1 Tlk2 Tnik Tnk2 Tnni3k Top1 Trio Trp53rkb Trpm6 Trpm7 Tssk1 Tssk2 Tssk3 Tssk4 Tssk5 Tssk6 Ttbk1 Ttbk2 Ttk Ttn Uhmk1 Ulk1
Ulk2 Ulk3 Vrk1 Vrk2 Vrk3 Wnk1 Wnk2 Wnk3 Wnk4

Gene set: GOMF_PROTEIN_SERINE_THREONINE_KINASE_ACTIVITY
protein serine/threonine kinase activity
Exact source: GO:0004674
